inositol oxygenase activity
Xenopus tropicalis, Gene Ontology annotations

Catalysis of the reaction: myo-inositol + O2 = D-glucuronate + H2O + H+.

Identifier: GO:0050113
Synonyms: myo-inositol oxygenase activity
Parent terms: is a monooxygenase activity; is a oxidoreductase activity, acting on single donors with incorporation of molecular oxygen
Aspect: molecular function
Evidence codes: IBA biological aspect of ancestor; IEA electronic annotation

Genes annotated directly (1):
- miox (myo-inositol oxygenase): enables, IEA; IBA
